Transcription factor: VAX2 (ventral anterior homeobox 2)
Species: Homo sapiens
Database: ChEA3 tissue library, endocrine glands
Content: genes co-expressed with the factor in samples of this tissue

Co-expressed genes (300):
IFNWP18, OR5J2, RP11-1H15.1, VN1R66P, OR4A43P, RP11-21C4.5, IGLVIV-65, ACTL7B, RP11-572P18.2, OR2J1, RP11-575M4.1, RP11-313H3.1, XTBD1P2, RP11-350E12.4, SPATA31A5, SLC2A7, RP11-782K4.1, OR7E26P, TCP10L2, RP11-666A1.7, UGT2A3, TBC1D3P1, BARHL2, TSPY14P, AC004941.5,
IFNWP9, RP11-344L21.1, RP11-304C16.3, CENPVL3, KRT3, RP11-146F11.3, KRT8P21, NANOGNBP3, RAP2CP1, C20orf202, RP3-520B18.1, CH507-254M2.4, RP11-33I11.3, A3GALT2, CENPVL1, RP11-141O19.1, RP11-184I16.3, RPSAP24, FAM90A23, CH507-145C22.2, ACTR3BP5, AC092106.2, CH17-60O17.4, AC080002.1, CTC-830E23.1,
AC012078.2, TCP10L3, RP11-88E18.1, RPL23AP19, SPATA31A6, FXYD7, RP11-526K21.2, TNRC18P2, RP11-39E3.4, CYP4F23P, LRRC37A14P, NDUFB4P12, CICP4, RBMX2P3, RP5-837M10.1, RP3-522P13.2, RPL12P23, RP11-412B14.2, LLPHP2, TBC1D3F, ILF2P2, RP11-613E4.5, AK3P5, SCB-64M4.1, AQP12A,
RRH, RP11-701I24.1, KB-1205A7.1, HIPK4, DKK4, MAGEA13P, GSTA5, HSPA8P7, TMEM190, TBC1D3E, RP11-680E19.2, RP11-473O4.1, RP11-571M6.15, HNRNPA3P3, OR10V3P, SEPTIN7P7, LRRC63, ATP5MC1P6, PSMC1P7, OR2D2, CTA-313A17.2, HNRNPCP1, RFPL2, TREML2, PTGES3P2,
DNAJC19P5, AC007283.4, RPL10AP3, RPL12P29, ALG1L9P, RP11-214J9.1, TMSB4Y, CHST13, UPF3AP3, FAM90A24, RP11-54I5.1, AC006014.7, EIF5AP4, RP11-434D2.11, UPK2, LRRC73, CH507-9B2.4, RIPPLY2, RP11-798G7.4, RP4-718P11.1, LRRC37A11P, RFLNA, F11, RP11-5P22.1, CTXN2,
AC069513.1, RP11-530A18.1, FCER2, LYG2, OR51I2, PEBP1P3, RP11-995C19.2, RARRES2P1, NKAPL, TSNAXIP1, GABRR2, CTD-2318O12.1, GAPDHP42, KRT18P41, ABHD17AP3, ZFP57, DAP3P2, AC243945.1, GCK, KRT8P36, TMEM53, FDPSP4, DDX55P1, PRIMA1, KRT19P1,
PARP4P2, RP11-586E1.1, ERG28, DUX4L17, INSL3, P2RX6, ACTG1P18, SMIM35, ACTL10, SLC22A1, POLRMTP1, SLC47A1P1, FAHD2B, OTOF, FAM86B2, TBC1D3P2, GLIPR1L1, AC108925.1, IGHVII-28-2, AC124914.3, CNFN, KCNJ5-AS1, TMEM185AP1, TAS1R3, CASTOR1,
RP11-111H13.1, KRT8P44, TBC1D3D, EIF4BP6, FAM90A15, REXO1L6P, ST13P11, RBM22P3, OR4F3, RP11-823P9.3, REXO1L2P, GTF2H4, AZIN2, MVD, EIF3LP3, GALK1, CTD-3187F8.12, RP11-275F13.3, DHX58, CTD-3214H19.16, ZNF408, AP000349.1, AP000349.2, RP11-57B24.1, HNRNPMP1,
CD72, HNRNPLP1, KATNB1, C1orf159, AC144838.3, LSS, SYPL2, RPSAP3, RUFY4, MADCAM1, CTD-2651B20.4, CPLX1, WNT8B, AF277315.13, XXBAC-BPG111L9.8, APOM, LRRFIP1P1, HES6, MTND2P32, LIPT2, WNT11, NDUFB9P1, HOXD11, ZFHX2, CTD-2518G19.1,
EXOSC5, RP4-614C10.3, RP11-144C15.1, IL1R2, FAM90A13, BCAN, STRADA, NPM1P21, TRIM17, AC112497.1, SPDYE10, NMRAL1, RP11-468E2.6, ISOC2, RGS17P1, FADS1, GJC3, EBP, LAGE3P1, RP5-1022E24.6, NDUFC1, AC002398.9, FDPS, MAT1A, SF3A3P2,
UPF3AP2, RP4-814D15.2, RP11-15J10.1, SLC5A6, RP11-347J14.4, UGT2B4, SULT1A1, RP11-38C17.1, ZNF580, PSTPIP1, LRRC23, CDK5RAP1, RP11-549A6.1, ETV2, B9D2, TMEM97, CT476828.20, EMC9, TBC1D3, ACD, CALHM1, URAHP, GRM4, MUM1, DUSP9,
ENDOV, CPB2, RP11-195B21.3, C1orf53, ROGDI, CDIP1, NPAS1, GOLGA8IP, GRAPL, AC027612.3, PPCDC, EOLA2, SSC4D, LBHD1, VSX2, TRIM26BP, SDF2, TMEM52, C10orf53, RFT1, ADRM1, CTNND2, CHEK2P2, ZNF541, GLIPR2
